# Tbl1x (transducin beta like 1 X-linked) (part 3 of 3)

Organism: Mus musculus
Source: TFLink, small- and large-scale evidence

Targets, continued:
Rae1, Raf1, Rai1, Rala, Ralb, Ralbp1, Ralgapa2, Ralgapb, Ralgds, Ralgps1, Raly, Ramac, Ran, Ranbp1, Ranbp10, Ranbp2, Ranbp3, Ranbp6, Ranbp9, Rangap1, Rap1a, Rap1b, Rap1gap, Rap1gds1, Rap2a,
Rapgef1, Rapgef2, Rapgef3, Rapgef6, Rapgefl1, Raph1, Rara, Rarb, Rars1, Rars2, Rasa1, Rasa2, Rasal1, Rasal2, Rasd2, Rasef, Rasgrf1, Rasgrp2, Rasl10b, Rasl11a, Rasl11b, Rassf1, Rassf3, Rassf8, Rb1,
Rb1cc1, Rbak, Rbbp4, Rbbp5, Rbbp6, Rbbp7, Rbbp8, Rbbp9, Rbck1, Rbis, Rbks, Rbl1, Rbl2, Rbm10, Rbm11, Rbm12, Rbm12b2, Rbm15, Rbm15b, Rbm17, Rbm18, Rbm19, Rbm20, Rbm22, Rbm25,
Rbm26, Rbm27, Rbm28, Rbm33, Rbm34, Rbm38, Rbm39, Rbm4, Rbm41, Rbm42, Rbm43, Rbm45, Rbm48, Rbm4b, Rbm5, Rbm6, Rbm7, Rbm8a, Rbms2, Rbmx, Rbmxl1, Rbp4, Rbpj, Rbsn, Rc3h2,
Rcan1, Rcan3, Rcbtb1, Rcbtb2, Rcc1, Rcc1l, Rcc2, Rccd1, Rce1, Rchy1, Rcl1, Rcn1, Rcn2, Rcor1, Rcor2, Rcor3, Rdh10, Rdh11, Rdh14, Rdh5, Rdm1, Recql, Recql4, Recql5, Reep2,
Reep4, Reep6, Relb, Reln, Relt, Rem2, Repin1, Reps1, Rer1, Rere, Rerg, Resf1, Rest, Retreg2, Retreg3, Retsat, Rev1, Rev3l, Rex1bd, Rexo1, Rexo2, Rexo4, Rfc1, Rfc2, Rfc3,
Rfc4, Rfc5, Rfesd, Rffl, Rfk, Rfng, Rft1, Rftn1, Rfwd3, Rfx1, Rfx2, Rfx3, Rfx4, Rfx5, Rfx7, Rfxank, Rfxap, Rgcc, Rgl1, Rgl2, Rgma, Rgs10, Rgs12, Rgs13, Rgs17,
Rgs19, Rgs2, Rgs20, Rgs3, Rgs4, Rgs6, Rgs7, Rgs8, Rgs9bp, Rhbdd1, Rhbdd2, Rhbdd3, Rhbdf1, Rhbdl1, Rhbdl3, Rhcg, Rheb, Rhebl1, Rhoa, Rhob, Rhobtb1, Rhobtb2, Rhoc, Rhof, Rhog,
Rhoq, Rhot1, Rhot2, Rhou, Rhov, Rhpn1, Ribc1, Ribc2, Ric1, Ric3, Ric8a, Ric8b, Rictor, Rida, Rif1, Riiad1, Rilpl1, Rilpl2, Rimbp2, Rimkla, Rimklb, Rims1, Rims3, Rims4, Rin1,
Ring1, Rint1, Riok1, Riok2, Riok3, Ripk1, Ripk2, Ripor1, Ripor2, Ripply2, Rit1, Rit2, Rita1, Rlf, Rmc1, Rmdn1, Rmdn3, Rmi1, Rmi2, Rmnd1, Rmnd5a, Rmnd5b, Rmp64, Rnase4, Rnaseh1,
Rnaseh2a, Rnaseh2b, Rnaseh2c, Rnasek, Rnd2, Rnd3, Rnf10, Rnf103, Rnf11, Rnf111, Rnf112, Rnf113a1, Rnf113a2, Rnf114, Rnf115, Rnf121, Rnf122, Rnf123, Rnf126, Rnf130, Rnf138, Rnf139, Rnf14, Rnf141, Rnf144a,
Rnf145, Rnf146, Rnf149, Rnf150, Rnf157, Rnf166, Rnf167, Rnf169, Rnf170, Rnf181, Rnf182, Rnf185, Rnf187, Rnf19a, Rnf19b, Rnf2, Rnf208, Rnf214, Rnf215, Rnf216, Rnf217, Rnf220, Rnf227, Rnf24, Rnf25,
Rnf26, Rnf31, Rnf32, Rnf34, Rnf38, Rnf4, Rnf41, Rnf43, Rnf44, Rnf5, Rnf6, Rnf7, Rnf8, Rnft1, Rnft2, Rngtt, Rnh1, Rnmt, Rnpc3, Rnpepl1, Rnps1, Ro60, Robo1, Rock1, Rock2,
Rogdi, Romo1, Ropn1l, Ror2, Rora, Rorb, Rpa1, Rpa3, Rpain, Rpap1, Rpap3, Rpe, Rpf1, Rpgr, Rpgrip1l, Rph3a, Rpia, Rpl10, Rpl10a, Rpl11, Rpl13, Rpl13a, Rpl14, Rpl15, Rpl18,
Rpl18a, Rpl19, Rpl21, Rpl22, Rpl22l1, Rpl23, Rpl24, Rpl26, Rpl27, Rpl27a, Rpl28, Rpl29, Rpl3, Rpl31, Rpl32, Rpl34, Rpl35, Rpl35a, Rpl36, Rpl36a, Rpl37, Rpl37a, Rpl38, Rpl39, Rpl4,
Rpl41, Rpl5, Rpl6, Rpl7, Rpl7l1, Rpl8, Rpl9, Rplp0, Rplp1, Rplp2, Rpn1, Rpn2, Rpp14, Rpp21, Rpp25l, Rpp30, Rpp38, Rprd1a, Rprd2, Rprm, Rprml, Rps10, Rps11, Rps12, Rps14,
Rps15, Rps15a, Rps16, Rps17, Rps18, Rps19, Rps19bp1, Rps2, Rps20, Rps21, Rps23, Rps24, Rps25, Rps26, Rps27, Rps27a, Rps27l, Rps28, Rps29, Rps3, Rps3a1, Rps4x, Rps5, Rps6, Rps6ka4,
Rps6ka5, Rps6ka6, Rps6kb1, Rps6kb2, Rps6kc1, Rps7, Rps8, Rps9, Rpsa, Rptor, Rpusd2, Rpusd3, Rpusd4, Rraga, Rragb, Rragc, Rragd, Rras, Rras2, Rrbp1, Rreb1, Rrm1, Rrm2, Rrm2b, Rrn3,
Rrp12, Rrp15, Rrp1b, Rrp36, Rrp7a, Rrp8, Rrp9, Rrs1, Rsad1, Rsbn1, Rsf1, Rsl1, Rsl1d1, Rsl24d1, Rsph1, Rsph14, Rsph3b, Rsph4a, Rsph9, Rspry1, Rsrc1, Rsrc2, Rsrp1, Rtca, Rtcb,
Rtel1, Rtf1, Rtf2, Rtl5, Rtl6, Rtn1, Rtn3, Rtn4, Rtn4ip1, Rtn4r, Rtn4rl1, Rtn4rl2, Rtraf, Rttn, Rubcn, Rufy2, Rufy3, Rundc1, Rundc3a, Rundc3b, Runx1t1, Runx2, Rusc1, Rusc2, Rusf1,
Ruvbl1, Rwdd1, Rwdd2a, Rwdd3, Rwdd4a, Rxra, Rxrb, Rxrg, Ryk, Ryr2, Ryr3, S100pbp, S1pr1, Saal1, Sac3d1, Sack1d, Sacm1l, Sacs, Sae1, Safb, Safb2, Sall2, Samd1, Samd10, Samd12,
Samd15, Samd4, Samd5, Samd8, Samm50, Samtor, Sanbr, Sap30, Sap30bp, Sar1a, Sars2, Sart1, Sart3, Sass6, Satb1, Satb2, Sav1, Saxo2, Sbds, Sbf1, Sbf2, Sbk1, Sbno1, Sbno2, Sc5d,
Scaf1, Scaf11, Scaf4, Scaf8, Scamp2, Scamp3, Scamp4, Scamp5, Scand1, Scap, Scarb2, Sccpdh, Scd2, Scd4, Scfd1, Scg2, Scg3, Scg5, Schip1, Sclt1, Scly, Scmh1, Scml4, Scn1a, Scn1b,
Scn2a, Scn3a, Scn3b, Scn8a, Scnm1, Sco1, Sco2, Scoc, Scp2, Scpep1, Scrib, Scrn1, Scrn2, Scrn3, Scrt1, Scrt2, Scube1, Scube2, Scube3, Scyl3, Sdad1, Sdc3, Sdc4, Sdcbp, Sdccag8,
Sde2, Sdf2, Sdf2l1, Sdf4, Sdha, Sdhaf2, Sdhaf3, Sdhaf4, Sdhb, Sdhc, Sdhd, Sdk1, Sdk2, Sec11a, Sec11c, Sec13, Sec14l1, Sec16a, Sec22a, Sec22b, Sec22c, Sec23a, Sec23ip, Sec24c, Sec31a,
Sec61a1, Sec61a2, Sec61b, Sec61g, Sec62, Secisbp2, Secisbp2l, Seh1l, Selenof, Selenoi, Selenok, Selenom, Selenoo, Selenot, Selenow, Sem1, Sema3c, Sema3d, Sema3f, Sema4a, Sema4b, Sema4c, Sema4d, Sema4g, Sema5b,
Sema6a, Sema6b, Sema6c, Sema6d, Sema7a, Senp1, Senp2, Senp3, Senp5, Senp6, Senp7, Senp8, Sephs1, Sephs2, Sepsecs, Septin10, Septin11, Septin2, Septin3, Septin7, Septin8, Septin9, Serac1, Serbp1, Serf1,
Serf2, Sergef, Serinc1, Serinc4, Serinc5, Serp1, Serpinb5, Serpinb6a, Serpine1, Serpine2, Serpinh1, Serpini1, Sertad1, Sertad2, Sertad4, Sertm1, Sesn1, Set, Setbp1, Setd1a, Setd1b, Setd2, Setd5, Setd6, Setd7,
Setmar, Setx, Sez6, Sez6l, Sf1, Sf3a1, Sf3a2, Sf3a3, Sf3b1, Sf3b2, Sfmbt1, Sfpq, Sfr1, Sfrp1, Sfrp2, Sfswap, Sft2d2, Sfxn1, Sfxn2, Sfxn4, Sfxn5, Sgcb, Sgcz, Sgf29, Sgip1,
Sgk1, Sgk3, Sgms1, Sgo1, Sgpl1, Sgsm2, Sgsm3, Sgta, Sgtb, Sh2b1, Sh2b2, Sh2b3, Sh2d5, Sh2d6, Sh3bgrl, Sh3bgrl2, Sh3bgrl3, Sh3bp2, Sh3bp4, Sh3bp5, Sh3bp5l, Sh3gl1, Sh3glb1, Sh3glb2, Sh3kbp1,
Sh3pxd2a, Sh3rf1, Sh3yl1, Shank1, Shank2, Shank3, Sharpin, Shb, Shc1, Shc2, Shcbp1, Shf, Shisa2, Shisa4, Shisa5, Shisa6, Shisa7, Shkbp1, Shld1, Shld2, Shmt2, Shpk, Shprh, Shq1, Shroom3,
Siae, Siah1a, Sidt1, Sidt2, Sigmar1, Sik1, Sik2, Sik3, Sike1, Sil1, Sin3b, Sinhcaf, Sipa1l1, Sipa1l3, Sir2l1, Siral2, Sirpa, Sirt1, Sirt2, Sirt3, Sirt4, Sirt6, Sirt7, Siva1, Ska1,
Ska2, Ska3, Ski, Skic2, Skic3, Skic8, Skida1, Skil, Skor1, Skp1, Sla, Slain1, Slain2, Slbp, Slc10a6, Slc10a7, Slc11a2, Slc12a2, Slc12a4, Slc12a5, Slc12a6, Slc12a8, Slc12a9, Slc13a3, Slc14a2,
Slc15a2, Slc15a4, Slc16a1, Slc16a10, Slc16a13, Slc16a14, Slc16a2, Slc16a6, Slc16a9, Slc17a5, Slc18b1, Slc19a1, Slc19a2, Slc1a1, Slc1a2, Slc1a4, Slc1a6, Slc20a1, Slc22a17, Slc22a4, Slc22a5, Slc23a2, Slc24a3, Slc24a4, Slc25a10,
Slc25a11, Slc25a12, Slc25a14, Slc25a16, Slc25a17, Slc25a18, Slc25a19, Slc25a22, Slc25a23, Slc25a25, Slc25a26, Slc25a27, Slc25a28, Slc25a29, Slc25a3, Slc25a32, Slc25a33, Slc25a35, Slc25a36, Slc25a38, Slc25a39, Slc25a4, Slc25a40, Slc25a42, Slc25a45,
Slc25a46, Slc25a5, Slc25a51, Slc25a53, Slc25a54, Slc26a6, Slc26a8, Slc27a3, Slc27a4, Slc28a3, Slc29a1, Slc29a4, Slc2a3, Slc2a4, Slc2a6, Slc30a1, Slc30a10, Slc30a4, Slc30a5, Slc30a6, Slc30a7, Slc30a9, Slc31a1, Slc31a2, Slc33a1,
Slc33a2, Slc35a1, Slc35a2, Slc35a3, Slc35a4, Slc35a5, Slc35b1, Slc35b2, Slc35b3, Slc35b4, Slc35c1, Slc35d1, Slc35e1, Slc35e2, Slc35e3, Slc35f1, Slc35g1, Slc35h1, Slc36a4, Slc37a3, Slc37a4, Slc38a12, Slc38a2, Slc38a3, Slc38a6,
Slc38a7, Slc39a1, Slc39a11, Slc39a12, Slc39a13, Slc39a14, Slc39a3, Slc39a6, Slc39a7, Slc39a9, Slc3a2, Slc40a1, Slc41a1, Slc43a2, Slc44a1, Slc44a5, Slc45a4, Slc46a1, Slc48a1, Slc49a4, Slc4a1ap, Slc4a2, Slc4a3, Slc4a4, Slc4a7,
Slc4a8, Slc50a1, Slc52a2, Slc5a3, Slc5a5, Slc5a6, Slc60a2a, Slc61a1, Slc66a2, Slc67a2, Slc6a15, Slc6a17, Slc6a19, Slc6a4, Slc6a6, Slc71a2, Slc72a1, Slc7a11, Slc7a2, Slc7a4, Slc7a5, Slc7a6os, Slc7a8, Slc8a2, Slc8a3,
Slc9a5, Slc9a6, Slc9a7, Slc9a8, Slc9d1, Slco1c1, Slco3a1, Slco4a1, Slco5a1, Slf2, Slirp, Slit1, Slitrk5, Slk, Slmap, Sltm, Slx1b, Slx4, Slx4ip, Slx9, Smad1, Smad2, Smad4, Smad5, Smad6,
Smad7, Smap1, Smap2, Smarca4, Smarca5, Smarcad1, Smarcal1, Smarcb1, Smarcc1, Smarcc2, Smarcd1, Smarcd2, Smarcd3, Smc1a, Smc1b, Smc2, Smc3, Smc4, Smc5, Smco3, Smcr8, Smdt1, Smg1, Smg5, Smg6,
Smg7, Smg8, Smg9, Smim11, Smim12, Smim13, Smim14, Smim17, Smim19, Smim29, Smim30, Smim33, Smim45, Smim8, Smn1, Smoc1, Smox, Smpd1, Smpd2, Smpd3, Smpd4, Sms, Smu1, Smurf1, Smurf2,
Smyd2, Smyd3, Smyd4, Snai1, Snap23, Snap25, Snap29, Snap47, Snap91, Snapc1, Snapc2, Snapc3, Snapc4, Snapc5, Snapin, Snca, Sncaip, Snd1, Sned1, Snf8, Snhg16, Snip1, Snn, Snph, Snrk,
Snrnp200, Snrnp25, Snrnp35, Snrnp40, Snrnp48, Snrnp70, Snrpa, Snrpb2, Snrpc, Snrpd1, Snrpd2, Snrpd3, Snrpe, Snrpg, Snrpn, Snta1, Sntb2, Sntg1, Snu13, Snupn, Snurf, Snw1, Snx1, Snx10, Snx11,
Snx12, Snx13, Snx15, Snx16, Snx17, Snx18, Snx19, Snx2, Snx21, Snx25, Snx27, Snx29, Snx3, Snx5, Snx6, Snx7, Snx8, Soat1, Sobp, Socs1, Socs2, Socs3, Socs4, Socs5, Socs6,
Socs7, Sod1, Sod2, Son, Sorbs2, Sorcs1, Sorcs3, Sord, Sorl1, Sort1, Sos1, Sos2, Sowaha, Sowahb, Sowahc, Sox11, Sox12, Sox4, Sox5, Sox8, Sox9, Sp1, Sp3, Sp4, Sp5,
Sp9, Spa17, Spaca6, Spaca9, Spag1, Spag4, Spag6, Spag9, Sparcl1, Spata13, Spata17, Spata2, Spata24, Spata2l, Spata32, Spata33, Spata4, Spata45, Spata6l, Spats1, Spats2l, Spc24, Spc25, Spcs2, Spdl1,
Spdya, Spdye4b, Specc1, Specc1l, Spef1l, Speg, Spem1, Spg11, Spg7, Sphk1, Sphk2, Spink10, Spire1, Spire2, Spmip7, Spns2, Spock1, Spock2, Spock3, Spon1, Spon2, Spop, Spopl, Spout1, Sppl2a,
Sppl2b, Sppl3, Spr, Spred1, Spred2, Spred3, Spring1, Sprtn, Spry1, Spry2, Spry4, Spryd3, Spryd4, Spryd7, Spsb3, Spsb4, Sptan1, Sptb, Sptbn1, Sptbn2, Sptbn4, Sptlc1, Sptlc2, Sptssa, Spty2d1,
Sqle, Sra1, Srbd1, Srcap, Srcin1, Srd5a1, Srd5a3, Srebf1, Srek1ip1, Srfbp1, Srgap1, Srgap2, Sri, Srl, Srm, Srp14, Srp19, Srp68, Srp72, Srp9, Srpk1, Srpk2, Srpra, Srr, Srrd,
Srrm1, Srrm2, Srrm3, Srrm4, Srrt, Srsf1, Srsf11, Srsf2, Srsf3, Srsf4, Srsf5, Srsf6, Srsf7, Srsf9, Ss18, Ss18l1, Ss18l2, Ssb, Ssbp1, Ssbp2, Ssbp3, Ssc4d, Ssc5d, Ssh1, Ssh2,
Ssmem1, Ssna1, Ssr1, Ssr2, Ssr3, Ssrp1, Sstr2, Sstr4, Ssu72, Ssx2ip, St13, St18, St3gal2, St3gal3, St3gal4, St3gal5, St6gal1, St6gal2, St6galnac3, St6galnac4, St6galnac5, St6galnac6, St7l, St8sia3, St8sia4,
St8sia5, St8sia6, Stag1, Stag2, Stag3, Stam, Stam2, Stambp, Stambpl1, Stard3nl, Stard6, Stard7, Stard9, Stat3, Stat5b, Stau1, Stau2, Stc2, Steap2, Stil, Stim2, Stimate, Stip1, Stk10, Stk11,
Stk11ip, Stk16, Stk24, Stk25, Stk32b, Stk32c, Stk36, Stk38, Stk38l, Stk39, Stk4, Stk40, Stkld1, Stmn1, Stmn4, Stn1, Stoml1, Stoml2, Stox1, Stpg2, Strada, Stradb, Strap, Strbp, Strip2,
Strn3, Strn4, Stt3a, Stt3b, Stub1, Stx12, Stx17, Stx18, Stx1a, Stx1b, Stx2, Stx4a, Stx6, Stx8, Stxbp1, Stxbp2, Stxbp3, Stxbp4, Stxbp5, Stxbp5l, Stxbp6, Styx, Styxl1, Sub1, Sucla2,
Suclg1, Sucnr1, Suco, Suds3, Sufu, Sugct, Sugp2, Sulf2, Sult4a1, Sumf1, Sumf2, Sumo1, Sumo2, Sumo3, Sun1, Sun2, Supt20, Supt4a, Supt5, Supt6, Supt7l, Surf1, Surf4, Surf6, Susd4,
Susd6, Sv2a, Sv2c, Svbp, Svil, Svop, Swi5, Swt1, Sybu, Syde2, Syf2, Sympk, Syn1, Syn2, Syn3, Syncrip, Syne1, Syne2, Syne3, Syngap1, Syngr1, Syngr4, Synj1, Synj2bp, Synm,
Synpo, Synpo2, Synpr, Synrg, Syp, Sypl1, Sys1, Syt1, Syt10, Syt11, Syt12, Syt16, Syt3, Syt4, Syt5, Syt6, Syt7, Szrd1, Szt2, Tab1, Tab2, Tab3, Tacc1, Tacc2, Tacc3,
Taco1, Tacr1, Tada1, Tada2a, Tada2b, Tada3, Taf1, Taf10, Taf11, Taf13, Taf15, Taf1a, Taf1b, Taf1c, Taf1d, Taf3, Taf4, Taf4b, Taf5, Taf5l, Taf6l, Taf7, Taf8, Taf9, Tafa5,
Tagap1, Tagln, Taldo1, Tamalin, Tamm41, Tanc2, Tango2, Tango6, Taok1, Taok2, Taok3, Tap1, Tapbp, Tapt1, Tarbp1, Tarbp2, Tardbp, Tars1, Tars2, Tars3, Tas1r1, Tasor2, Tasp1, Tatdn1, Tatdn2,
Tatdn3, Tax1bp1, Tax1bp3, Taz, Tbc1d1, Tbc1d10a, Tbc1d10b, Tbc1d10c, Tbc1d12, Tbc1d13, Tbc1d14, Tbc1d15, Tbc1d17, Tbc1d19, Tbc1d2, Tbc1d20, Tbc1d22a, Tbc1d22b, Tbc1d23, Tbc1d24, Tbc1d2b, Tbc1d31, Tbc1d32, Tbc1d7, Tbc1d8,
Tbc1d8b, Tbc1d9b, Tbca, Tbcb, Tbcc, Tbccd1, Tbcd, Tbce, Tbck, Tbl1x, Tbl1xr1, Tbl2, Tbl3, Tbp, Tbpl1, Tbr1, Tbrg4, Tbx2, Tbx6, Tbxas1, Tcaim, Tcam1, Tcea1, Tcea2, Tceal3,
Tceal9, Tceanc, Tceanc2, Tcerg1, Tcf12, Tcf19, Tcf25, Tcf3, Tcf4, Tcf7, Tcf7l2, Tchp, Tcof1, Tcp1, Tcp11l2, Tcta, Tcte2, Tctn1, Tctn3, Tdg, Tdo2, Tdp1, Tdp2, Tdrd3, Tdrd5,
Tdrd7, Tdrkh, Tead3, Tecpr1, Tecpr2, Tecr, Tedc1, Tedc2, Teddm2, Tef, Tekt1, Tektl1, Telo2, Ten1, Tenm2, Tenm3, Tenm4, Tent4a, Tent4b, Tent5a, Tent5c, Tent5d, Tepsin, Terf1, Terf2,
Terf2ip, Tes, Tesk2, Tesmin, Tet2, Tet3, Tex10, Tex14, Tex15, Tex2, Tex22, Tex261, Tex264, Tex29, Tex30, Tex9, Tfam, Tfap4, Tfb1m, Tfb2m, Tfdp1, Tfdp2, Tfe3, Tfeb, Tfip11,
Tfpt, Tg, Tgds, Tgfbr1, Tgfbr3, Tgfbrap1, Tgif1, Tgm2, Tgs1, Tha1, Thada, Thap11, Thap12, Thap2, Thap3, Thap4, Thap7, Thbs1, Thbs3, Them4, Them6, Thg1l, Thnsl2, Thoc1, Thoc3,
Thoc6, Thoc7, Thop1, Thra, Thrap3, Thtpa, Thumpd1, Thumpd2, Thumpd3, Thy1, Thyn1, Tia1, Tial1, Ticam1, Ticrr, Tigar, Tigd2, Tigd3, Tigd5, Timm10, Timm10b, Timm13, Timm17a, Timm17b, Timm21,
Timm22, Timm23, Timm44, Timm50, Timm8b, Timmdc1, Timp2, Timp3, Tinf2, Tiprl, Tirap, Tjap1, Tjp1, Tk2, Tlcd1, Tlcd2, Tlcd3a, Tlcd5, Tle1, Tle2, Tle3, Tle4, Tle5, Tlk2, Tll2,
Tlnrd1, Tm2d2, Tm2d3, Tm7sf2, Tm9sf1, Tm9sf2, Tm9sf3, Tm9sf4, Tma16, Tma7, Tmbim1, Tmbim4, Tmbim6, Tmc7, Tmcc1, Tmcc2, Tmcc3, Tmco1, Tmco6, Tmed1, Tmed10, Tmed2, Tmed4, Tmed5, Tmed8,
Tmed9, Tmeff1, Tmeff2, Tmem101, Tmem106b, Tmem106c, Tmem107, Tmem108, Tmem109, Tmem11, Tmem115, Tmem117, Tmem120a, Tmem120b, Tmem121b, Tmem123, Tmem126a, Tmem126b, Tmem127, Tmem128, Tmem129, Tmem130, Tmem131, Tmem131l, Tmem132a,
Tmem135, Tmem143, Tmem144, Tmem145, Tmem147, Tmem150a, Tmem150c, Tmem151a, Tmem160, Tmem161a, Tmem163, Tmem167, Tmem167b, Tmem168, Tmem169, Tmem170b, Tmem175, Tmem176a, Tmem176b, Tmem178b, Tmem179b, Tmem183a, Tmem184b, Tmem184c, Tmem185b,
Tmem186, Tmem19, Tmem198, Tmem198b, Tmem201, Tmem203, Tmem205, Tmem208, Tmem209, Tmem210, Tmem214, Tmem216, Tmem217, Tmem218, Tmem219, Tmem220, Tmem222, Tmem223, Tmem229b, Tmem230, Tmem231, Tmem232, Tmem234, Tmem237, Tmem242,
Tmem245, Tmem248, Tmem25, Tmem258, Tmem259, Tmem260, Tmem266, Tmem268, Tmem33, Tmem38b, Tmem39a, Tmem39b, Tmem41a, Tmem41b, Tmem42, Tmem43, Tmem47, Tmem50a, Tmem53, Tmem59, Tmem59l, Tmem60, Tmem62, Tmem63b, Tmem65,
Tmem67, Tmem68, Tmem69, Tmem74, Tmem74b, Tmem79, Tmem81, Tmem86a, Tmem87a, Tmem87b, Tmem9, Tmem94, Tmem97, Tmf1, Tmod1, Tmod2, Tmod3, Tmprss7, Tmsb10, Tmt1a, Tmtc1, Tmtc2, Tmtc3, Tmub1, Tmub2,
Tmx1, Tmx2, Tmx3, Tmx4, Tnc, Tnfaip1, Tnfaip3, Tnfaip6, Tnfaip8l1, Tnfrsf12a, Tnfrsf21, Tnfrsf9, Tnfsf13, Tnik, Tnip1, Tnip2, Tnks, Tnks2, Tnpo1, Tnpo2, Tnpo3, Tnr, Tnrc18, Tnrc6a, Tnrc6b,
Tnrc6c, Tns3, Tob1, Tob2, Toe1, Togaram1, Tollip, Tom1l1, Tomm20, Tomm22, Tomm40, Tomm40l, Tomm5, Tomm6, Tomm7, Tomm70a, Top1, Top1mt, Top3a, Top3b, Top6bl, Tor1aip1, Tor1aip2, Tor1b, Tor2a,
Tox, Tox3, Tox4, Tpbg, Tpcn1, Tpd52, Tpd52l2, Tpgs1, Tpgs2, Tph1, Tph2, Tpi1, Tpk1, Tpm1, Tpm4, Tpp1, Tpp2, Tppp, Tppp3, Tpr, Tpra1, Tprg1l, Tprkb, Tprn, Tpst2,
Tpt1, Tpx2, Tra2a, Tra2b, Trabd, Tradd, Traf2, Traf4, Traf5, Traf6, Traf7, Trafd1, Traip, Trak1, Trak2, Tram1, Tram1l1, Tram2, Trank1, Trap1, Trappc1, Trappc10, Trappc11, Trappc12, Trappc13,
Trappc14, Trappc2, Trappc2b, Trappc3, Trappc4, Trappc5, Trappc6a, Trappc6b, Trappc8, Trappc9, Trdmt1, Trex1, Trhde, Triap1, Trib1, Trib2, Trim13, Trim16, Trim2, Trim23, Trim24, Trim26, Trim28, Trim3, Trim32,
Trim35, Trim36, Trim37, Trim39, Trim41, Trim45, Trim46, Trim59, Trim62, Trim66, Trim67, Trim68, Trim7, Trim9, Trio, Trip11, Trip12, Trip13, Trip4, Trir, Trit1, Trmo, Trmt1, Trmt10a, Trmt10c,
Trmt11, Trmt13, Trmt1l, Trmt2a, Trmt44, Trmt5, Trmt6, Trmt61a, Trmt9b, Trmu, Trnau1ap, Trnp1, Trnt1, Tro, Troap, Trp53, Trp53bp1, Trp53bp2, Trp53i13, Trp53inp1, Trp53rka, Trp53rkb, Trpc1, Trpc3, Trpc4,
Trpc4ap, Trpm2, Trpm4, Trpm7, Trpm8, Trps1, Trpv2, Trrap, Trub1, Trub2, Tsc1, Tsc2, Tsc22d1, Tsc22d2, Tsc22d3, Tsc22d4, Tsen15, Tsen2, Tsen34, Tsen54, Tsfm, Tsg101, Tsga10, Tshr, Tshz3,
Tsku, Tsn, Tsnax, Tsnaxip1, Tspan11, Tspan12, Tspan13, Tspan17, Tspan18, Tspan4, Tspan9, Tspoap1, Tspyl1, Tspyl2, Tspyl5, Tsr1, Tsr3, Tssc4, Tssk3, Tssk6, Tst, Tstd2, Ttbk1, Ttbk2, Ttc1,
Ttc13, Ttc14, Ttc16, Ttc19, Ttc21a, Ttc21b, Ttc27, Ttc28, Ttc3, Ttc32, Ttc33, Ttc34, Ttc39b, Ttc39d, Ttc4, Ttc41, Ttc7, Ttc8, Ttc9b, Ttc9c, Ttk, Ttl, Ttll12, Ttll13, Ttll4,
Ttll5, Ttll7, Ttll9, Ttpal, Tuba1a, Tuba1b, Tuba4a, Tubb2a, Tubb2b, Tubb3, Tubb4b, Tubb5, Tubd1, Tube1, Tubg1, Tubg2, Tubgcp2, Tubgcp3, Tubgcp4, Tubgcp6, Tufm, Tuft1, Tulp3, Tulp4, Tunar,
Tusc1, Tusc2, Tut1, Tut4, Tut7, Tvp23a, Tvp23b, Twf2, Twnk, Txlna, Txlng, Txn1, Txn2, Txndc11, Txndc12, Txndc16, Txndc17, Txndc5, Txndc9, Txnip, Txnl1, Txnl4a, Txnl4b, Txnrd1, Tyro3,
Tysnd1, Tyw1, Tyw3, Tyw5, Tzmp1, U2af1, U2af1l4, U2surp, Uap1, Uap1l1, Uba1, Uba2, Uba3, Uba5, Uba52, Uba6, Ubac1, Ubac2, Ubald1, Ubald2, Ubap1, Ubap2l, Ubash3b, Ubb, Ubc,
Ube2a, Ube2b, Ube2c, Ube2d1, Ube2d2a, Ube2d3, Ube2e1, Ube2e3, Ube2f, Ube2g2, Ube2h, Ube2i, Ube2j1, Ube2j2, Ube2k, Ube2l3, Ube2m, Ube2n, Ube2q1, Ube2q2, Ube2ql1, Ube2r2, Ube2s, Ube2v1, Ube2w,
Ube2z, Ube3a, Ube3b, Ube3c, Ube4a, Ube4b, Ubfd1, Ubiad1, Ubl3, Ubl4a, Ubl5, Ubl7, Ublcp1, Ubn1, Ubn2, Ubox5, Ubp1, Ubqln1, Ubqln2, Ubqln4, Ubr1, Ubr2, Ubr3, Ubr4, Ubr5,
Ubr7, Ubtd1, Ubxn1, Ubxn11, Ubxn2a, Ubxn2b, Ubxn4, Ubxn6, Ubxn7, Uchl1, Uchl3, Uchl5, Uck1, Uck2, Uevld, Ufd1, Ufl1, Ufm1, Ufsp1, Ufsp2, Ugcg, Uggt1, Uggt2, Ugp2, Uhmk1,
Uhrf1, Uimc1, Ulk1, Ulk2, Ulk3, Umad1, Umps, Unc13b, Unc45a, Unc50, Unc5a, Unc5b, Unc5c, Unc5d, Unc79, Unc80, Ung, Unk, Unkl, Upf1, Upf2, Upf3b, Upp2, Uqcc1, Uqcc2,
Uqcc3, Uqcc4, Uqcc6, Uqcr10, Uqcr11, Uqcrc1, Uqcrc2, Uqcrfs1, Uqcrh, Uqcrq, Urb1, Urb2, Urgcp, Urm1, Urod, Uros, Usb1, Use1, Usf1, Usf2, Usf3, Uso1, Usp1, Usp10, Usp11,
Usp12, Usp13, Usp15, Usp16, Usp19, Usp2, Usp20, Usp21, Usp22, Usp24, Usp27x, Usp28, Usp29, Usp30, Usp31, Usp32, Usp33, Usp34, Usp35, Usp36, Usp37, Usp38, Usp39, Usp4, Usp40,
Usp42, Usp45, Usp47, Usp48, Usp49, Usp5, Usp53, Usp54, Usp6nl, Usp8, Usp9x, Uspl1, Utp11, Utp14a, Utp14b, Utp15, Utp18, Utp20, Utp23, Utp25, Utp3, Utp4, Utp6, Uvrag, Uvssa,
Uxt, Vac14, Vamp1, Vamp2, Vamp3, Vamp4, Vangl2, Vapa, Vapb, Vars1, Vars2, Vash1, Vash2, Vasp, Vat1, Vat1l, Vav2, Vcam1, Vcan, Vcf1, Vcf2, Vcl, Vcp, Vcpip1, Vcpkmt,
Vdac2, Vdac3, Vegfa, Vegfc, Vegfd, Vezf1, Vezt, Vgf, Vgll3, Vgll4, Vhl, Vim, Vipas39, Vipr1, Virma, Vkorc1, Vkorc1l1, Vldlr, Vma12, Vma21, Vma22, Vmp1, Vpreb1a, Vps11, Vps13a,
Vps13b, Vps13c, Vps13d, Vps18, Vps26a, Vps26b, Vps26c, Vps28, Vps29, Vps33a, Vps33b, Vps35l, Vps36, Vps37a, Vps37b, Vps37c, Vps37d, Vps39, Vps41, Vps45, Vps4a, Vps4b, Vps50, Vps51, Vps52,
Vps53, Vps54, Vps72, Vps8, Vps9d1, Vrk1, Vrk3, Vstm2a, Vstm2b, Vstm2l, Vta1, Vti1a, Vti1b, Vwa1, Vwa3a, Vwa5b2, Vwa8, Vwc2, Vwc2l, Wapl, Wars1, Wasf2, Washc1, Washc2, Washc3,
Washc4, Washc5, Wbp11, Wbp1l, Wbp2, Wdcp, Wdfy1, Wdfy2, Wdhd1, Wdpcp, Wdr11, Wdr12, Wdr18, Wdr19, Wdr24, Wdr25, Wdr3, Wdr31, Wdr33, Wdr35, Wdr36, Wdr37, Wdr38, Wdr4, Wdr41,
Wdr43, Wdr44, Wdr45, Wdr45b, Wdr46, Wdr47, Wdr48, Wdr53, Wdr54, Wdr55, Wdr59, Wdr5b, Wdr6, Wdr7, Wdr70, Wdr73, Wdr74, Wdr75, Wdr76, Wdr77, Wdr81, Wdr82, Wdr83, Wdr83os, Wdr89,
Wdr90, Wdr91, Wdsub1, Wdtc1, Wee2, Wfdc3, Wfs1, Whr1, Whrn, Wif1, Wipf2, Wipf3, Wipi2, Wiz, Wnk1, Wnt4, Wnt9a, Wrap53, Wrap73, Wrn, Wsb1, Wsb2, Wscd1, Wscd2, Wtap,
Wtip, Wwc1, Wwc2, Wwox, Wwp1, Wwp2, Wwtr1, Xiap, Xk, Xkr4, Xkr6, Xkr7, Xndc1, Xntrpc, Xpa, Xpc, Xpnpep1, Xpnpep3, Xpo1, Xpo5, Xpo6, Xpot, Xpr1, Xrcc1, Xrcc2,
Xrcc3, Xrcc4, Xrcc5, Xrcc6, Xrn1, Xrn2, Xrra1, Xtbd1, Xxylt1, Xylt1, Yae1d1, Yaf2, Yap1, Yars1, Yars2, Ybx3, Ydjc, Yeats2, Yeats4, Yes1, Yif1a, Yif1b, Yipf1, Yipf2, Yipf3,
Yipf4, Yipf5, Yipf6, Yjefn3, Yju2b, Ykt6, Ylpm1, Ypel3, Ypel4, Ypel5, Ythdc1, Ythdf1, Ythdf2, Ythdf3, Ywhab, Ywhae, Ywhag, Ywhah, Ywhaq, Ywhaz, Yy1, Yy2, Zbed3, Zbed4, Zbtb1,
Zbtb10, Zbtb11, Zbtb12, Zbtb16, Zbtb17, Zbtb18, Zbtb2, Zbtb20, Zbtb22, Zbtb24, Zbtb25, Zbtb26, Zbtb33, Zbtb35, Zbtb37, Zbtb39, Zbtb4, Zbtb40, Zbtb41, Zbtb43, Zbtb44, Zbtb45, Zbtb47, Zbtb48, Zbtb49,
Zbtb5, Zbtb6, Zbtb7a, Zbtb7b, Zbtb8os, Zc2hc1a, Zc3h10, Zc3h12b, Zc3h14, Zc3h15, Zc3h18, Zc3h3, Zc3h4, Zc3h6, Zc3h7a, Zc3h8, Zc3hc1, Zc4h2, Zcchc10, Zcchc12, Zcchc14, Zcchc17, Zcchc18, Zcchc2, Zcchc24,
Zcchc3, Zcchc4, Zcchc7, Zcchc8, Zcchc9, Zcrb1, Zcwpw1, Zdbf2, Zdhhc12, Zdhhc16, Zdhhc17, Zdhhc18, Zdhhc2, Zdhhc20, Zdhhc23, Zdhhc24, Zdhhc3, Zdhhc4, Zdhhc6, Zdhhc8, Zdhhc9, Zeb2, Zer1, Zfand1, Zfand2a,
Zfand2b, Zfand3, Zfand5, Zfand6, Zfas1, Zfat, Zfc3h1, Zfp1, Zfp1006, Zfp101, Zfp105, Zfp106, Zfp11, Zfp110, Zfp111, Zfp113, Zfp114, Zfp119a, Zfp12, Zfp128, Zfp13, Zfp141, Zfp142, Zfp143, Zfp146,
Zfp148, Zfp157, Zfp160, Zfp169, Zfp174, Zfp180, Zfp182, Zfp189, Zfp2, Zfp207, Zfp213, Zfp217, Zfp219, Zfp229, Zfp235, Zfp236, Zfp239, Zfp24, Zfp248, Zfp26, Zfp260, Zfp263, Zfp266, Zfp27, Zfp273,
Zfp275, Zfp276, Zfp277, Zfp28, Zfp280b, Zfp280d, Zfp281, Zfp286, Zfp287, Zfp292, Zfp30, Zfp318, Zfp319, Zfp322a, Zfp324, Zfp326, Zfp329, Zfp334, Zfp335, Zfp346, Zfp35, Zfp354a, Zfp354b, Zfp358, Zfp365,
Zfp367, Zfp369, Zfp36l1, Zfp36l2, Zfp382, Zfp383, Zfp384, Zfp385b, Zfp39, Zfp395, Zfp397, Zfp398, Zfp407, Zfp408, Zfp41, Zfp414, Zfp420, Zfp422, Zfp423, Zfp426, Zfp428, Zfp438, Zfp444, Zfp446, Zfp449,
Zfp451, Zfp454, Zfp457, Zfp458, Zfp459, Zfp46, Zfp462, Zfp467, Zfp472, Zfp473, Zfp507, Zfp51, Zfp511, Zfp512, Zfp513, Zfp518a, Zfp518b, Zfp521, Zfp523, Zfp524, Zfp526, Zfp532, Zfp536, Zfp553, Zfp558,
Zfp560, Zfp563, Zfp566, Zfp568, Zfp57, Zfp574, Zfp575, Zfp579, Zfp58, Zfp580, Zfp592, Zfp593, Zfp597, Zfp598, Zfp60, Zfp605, Zfp606, Zfp607b, Zfp608, Zfp609, Zfp61, Zfp617, Zfp619, Zfp62, Zfp622,
Zfp623, Zfp628, Zfp629, Zfp637, Zfp638, Zfp64, Zfp646, Zfp652, Zfp653, Zfp655, Zfp661, Zfp664, Zfp667, Zfp668, Zfp672, Zfp677, Zfp68, Zfp688, Zfp689, Zfp69, Zfp692, Zfp697, Zfp703, Zfp704, Zfp706,
Zfp707, Zfp708, Zfp719, Zfp729b, Zfp738, Zfp74, Zfp740, Zfp747, Zfp748, Zfp759, Zfp763, Zfp764l1, Zfp768, Zfp770, Zfp771, Zfp777, Zfp784, Zfp787, Zfp790, Zfp791, Zfp799, Zfp800, Zfp804a, Zfp809, Zfp811,
Zfp82, Zfp830, Zfp84, Zfp846, Zfp85, Zfp850, Zfp865, Zfp866, Zfp87, Zfp871, Zfp874a, Zfp879, Zfp882, Zfp90, Zfp91, Zfp933, Zfp935, Zfp94, Zfp945, Zfp948, Zfp949, Zfp952, Zfp953, Zfp957, Zfp958,
Zfp959, Zfp961, Zfp974, Zfpl1, Zfpm1, Zfpm2, Zfr, Zfyve1, Zfyve16, Zfyve19, Zfyve26, Zfyve27, Zfyve28, Zfyve9, Zgpat, Zgrf1, Zhx1, Zhx3, Zim1, Zkscan1, Zkscan14, Zkscan16, Zkscan17, Zkscan2, Zkscan3,
Zkscan5, Zkscan6, Zkscan8, Zmat1, Zmat2, Zmat3, Zmat4, Zmat5, Zmiz1, Zmiz2, Zmpste24, Zmym1, Zmym2, Zmym3, Zmym4, Zmym5, Zmym6, Zmynd11, Zmynd12, Zmynd19, Zmynd8, Znfx1, Zng1, Znhit1, Znhit2,
Znhit3, Znhit6, Znrd2, Znrf1, Zpbp2, Zpr1, Zranb1, Zranb2, Zranb3, Zrsr2, Zrsr2-ps1, Zscan12, Zscan2, Zscan20, Zscan21, Zscan22, Zscan25, Zscan26, Zscan29, Zswim1, Zswim3, Zswim4, Zswim5, Zswim6, Zswim7,
Zswim9, Zup1, Zw10, Zwilch, Zwint, Zxdc, Zzz3
